# ZNF845 (zinc finger protein 845)

Organism: Homo sapiens
Source: ChEA3 tissue library, skin
Content: genes co-expressed with the factor in samples of this tissue

Co-expressed genes (300):
CEBPZ, RPL19P18, MTND5P28, MED28P4, AZIN1, PGAM1P9, ZNF525, SOCS5P4, LTN1, FAM169A, HSPA4, USP9X, ZNF146, RPS2P39, RXFP1, LRPPRC, H1-6, PIK3C2A, RSPO2, NLN, PYHIN5P, SET, G3BP1, FAM131B, CTD-2561J22.2,
XRCC5, MSH2, ZC4H2, ZNF92, BNIP3P22, DESI2, LIN28A, RPL7AP12, BNIP3P9, DNMT3B, L1TD1, CECR2, TRIM71, ICE1, LARS1, IPO7, RP5-1155K23.4, MATR3, LIN28B, AKR7A2P1, EIF4B, H1-3, TET1, SALL4, ZNF551,
NUP155, AC007256.5, DHX15, AGPAT5, H2BC19P, AC124312.1, RP4-728D4.3, CRYGEP, AKIRIN1P2, KLKB1, ANKRD18CP, CRIPTO, RFC1, SEPHS1, ARL5B, STRBP, RLF, HSPD1, USP44, GNAQP1, MDN1, H2BC14, ASCC3, NUP205, NR6A1,
ACVR2B, MTREX, BEND4, CRIP3, FZD5, SNRPN, NUDT21, POLR3G, USO1, ANAPC1, NPM1, HNRNPC, RBM27, ZNF695, DDX6, RP11-15H20.8, USP28, H2BC9, RPL36P18, PPP1CC, IPO5, CD24, LDHB, KDM1A, HSP90AB1,
TXLNG, MSH6, TUNAR, JMJD1C, UGP2, PRPF40A, SH3GL1P2, H1-5, H2BC10, WDR75, ZFP42, GRID2, XPO1, AASS, H2AC7, ARHGAP19, RPS26P8, ZNF732, ORC1, ARID3B, SINHCAF, UBA2, TNPO1, RIMS4, NMRK2,
NFE2L3, RP11-382A20.3, RLIM, RP11-554D14.2, H4C6, RP11-255A11.4, CCT8, ACTG1P18, CAPRIN1, VASH2, H3C12, ZNF121, RASGEF1A, VWDE, VRTN, XRN2, ENOPH1, CCT4, MIB1, UNC5D, KLHL23, AC109631.1, RP11-317B17.4, H2BC6, SYS1-DBNDD2,
KBTBD8, RP11-277E18.2, KDM6A, DIAPH2, PPP4R2, KLHL11, CRNKL1, GCNT2, NAP1L1P2, RP11-793K1.1, RPS26P47, PRM1, SNRPEP9, WAPL, BUB1B, IGF2BP3, CHD8, IDH1, POLR2B, PTPRG, IGF2BP1, CNOT1, CAND1, H2BC5, ZMYM1,
HSPA8P20, WNK3, NUDT10, LARP7, JADE1, SYT1, CSE1L, ZNF724, RAB8B, H1-2, IPO11, PRKCQ, NUFIP2, H3C1, LHFPL4, CHKA, PRDM14, GMPS, YES1, RANBP2, N4BP3, FNBP1L, KCNG3, JARID2, KLHDC7A,
AC073135.7, SEPTIN14P13, SEPTIN14P3, SEPT14P9, RP11-373E16.1, DHX9, H3C11, ADD2, TAFA4, H2BC17, RP11-91I11.1, HNRNPF, PIM2, RP11-168P6.2, ACER2, PHC1, DUTP6, CAMKV, ZNF322, CSNK2A1, OTX2, MRPL19, H2AC8, STK26, CEP192,
CCT2, MAN2A1, HMGB1P22, H2BC4, HSPA9, RNGTT, NUDCD1, NUP54, TARS1, TASOR2, AFG3L2, DGKK, G3BP2, RPRD1A, ABCB10P1, MRPL3, ZC3H15, KIF5C, SYT6, TDRP, SEMA6A, CKAP5, MSANTD3-TMEFF1, SUPT16H, AGTPBP1,
C1GALT1, MASTL, RAB17, SALL2, RP11-80N2.2, CHCHD3, CENPI, TRBJ2-5, SMARCA5, RP11-520B13.8, BNIP3P24, ZNF398, DAZL, KIF1A, CHML, H4C13, PAWR, RP11-420K14.3, RAB39A, ZDHHC19, RP5-862P8.2, PHC1P1, NANOG, RBM12, RAB11FIP4,
H2BC13, IQCH, NUP133, IARS1, ZIC3, LHFPL1, WDHD1, LL0XNC01-16G2.1, BLM, GSTM3P2, CDC6, ZNF730, HNRNPH1P2, CLTC, ZNF644, HTR7, RP11-627K11.3, H2AC13, RP11-240B13.2, NOL11, ZIC5, AP000349.1, AP000349.2, XPO4, OGDHL
